Organism: Homo sapiens
Source: Rat Genome Database Pathway Ontology annotations
Evidence codes: IMP mutant phenotype; TAS traceable author statement

Genes annotated directly (7):
- GP1BA (glycoprotein Ib platelet subunit alpha): TAS PMID:11487006
- GP1BB (glycoprotein Ib platelet subunit beta): TAS PMID:11487006
- GP5 (glycoprotein V platelet): TAS PMID:11487006
- GP6 (glycoprotein VI platelet): IMP PMID:23815599; IMP PMID:35008781
- GP9 (glycoprotein IX platelet): TAS PMID:11487006
- ITGB3 (integrin subunit beta 3): TAS PMID:16322781
- VWF (von Willebrand factor): TAS PMID:11487006

Pathway: platelet aggregation pathway
The pathway involving the attachment of platelets to one another and leading to the formation of a thrombus. Platelet attachment can be induced by a variety of agents.
Identifier: PW:0000508
Parent terms: part of hemostasis pathway
